Disease: non-syndromic X-linked intellectual disability 41
Species: Homo sapiens
Database: Rat Genome Database disease ontology annotations
Description: A non-syndromic X-linked intellectual disability characterized by mild to moderate intellectual disability that has material basis in heterozygous mutation in the GDI1 gene on chromosome Xq28.
Identifier: DOID:0112058
Synonyms: INTELLECTUAL DISABILITY, X-LINKED 41; MRX41; MRX48; XLID41; X-linked intellectual developmental disorder 41; X-linked mental retardation 41
Parent terms: is a non-syndromic X-linked intellectual disability; is a X-linked dominant disease
Evidence codes: IAGP association of genotype and phenotype

Genes annotated directly (1):
- GDI1 (GDP dissociation inhibitor 1): IAGP from ClinVar; IAGP from OMIM; IAGP from ClinVar PMID:25559331; 2 more
